Relations of Homo sapiens RFX1 in curated interaction databases, through Pathway Commons

RFX1 interacts with ABL1 (BioGRID/HPRD) [PMID 9583676]; ADD1 (IntAct/HPRD) [PMID 16289097]; ARHGEF7 (BioGRID) [PMID 33961781]; ARRB2 (IntAct/BioGRID) [PMID 28514442, 33961781]; BAG2 (BioGRID) [PMID 33961781]; C10orf88 (BioGRID) [PMID 33961781]; C9orf78 (BioGRID) [PMID 35241646]; CBX3 (BioGRID) [PMID 34079125]; CDC5L (IntAct) [PMID 20467437]; CIC (BioGRID) [PMID 29844126]; CLIC3 (BioGRID) [PMID 33961781]; COL1A2 (IntAct) [PMID 16464847]; DCPS (BioGRID) [PMID 29478914]; EPB41L5 (BioGRID) [PMID 33961781]; ESR2 (BioGRID) [PMID 29509190]; FAM133A (BioGRID) [PMID 33961781]; FBXL3 (IntAct/BioGRID) [PMID 26186194, 28514442, 33961781]; FEV (IntAct/BioGRID) [PMID 35140242]; FHL2 (BioGRID) [PMID 33961781]; FKBP9 (BioGRID) [PMID 35831314]; FMO2 (BioGRID) [PMID 22242598]; FOXJ1 (IntAct/BioGRID) [PMID 25609649, 28514442, 33961781]; FOXJ2 (IntAct/BioGRID) [PMID 25609649]; FOXN2 (IntAct/BioGRID) [PMID 25609649, 28514442, 33961781]; FOXN3 (IntAct/BioGRID) [PMID 28514442, 33961781].
RFX1 interacts with H3-3A (BioGRID) [PMID 36089195]; H3-3B (BioGRID) [PMID 36089195]; HDAC1 (IntAct/BioGRID) [PMID 16464847, 17630394, 27173435]; HIVEP2 (HPRD) [PMID 10642512]; HMGB1 (HPRD) [PMID 11748221]; HSPA8 (BioGRID) [PMID 27283392]; HSPB8 (IntAct/BioGRID) [PMID 28514442, 33961781]; IFI16 (BioGRID) [PMID 31665637]; INPP5K (IntAct/BioGRID) [PMID 28514442, 33961781]; KLF12 (IntAct/BioGRID) [PMID 35140242]; MAGED1 (IntAct/BioGRID/HPRD) [PMID 16169070]; MECP2 (BioGRID) [PMID 35831314]; NCOA3 (BioGRID) [PMID 20181721]; NFIB (BioGRID/HPRD) [PMID 12624117]; NFIC (BioGRID/HPRD) [PMID 12624117]; NFIX (BioGRID/HPRD) [PMID 12624117]; NOTCH1 (IntAct/BioGRID) [PMID 23022380]; NR3C1 (BioGRID) [PMID 31182584]; NUP50 (BioGRID) [PMID 34079125]; OCIAD1 (BioGRID) [PMID 33961781]; PRKN (BioGRID) [PMID 35256949]; PYHIN1 (IntAct/BioGRID) [PMID 25665578]; RFX2 (HPRD) [PMID 11986307]; RFX3 (IntAct/BioGRID/HPRD) [PMID 10330134, 27173435, 33961781]; RNF4 (BioGRID) [PMID 29180619].
RFX1 interacts with RREB1 (IntAct/BioGRID) [PMID 35140242]; RRP8 (BioGRID) [PMID 33961781]; SCYL3 (BioGRID) [PMID 33961781]; SMAD1 (BIND/IntAct/BioGRID/HPRD) [PMID 15231748]; SMAD4 (BIND/IntAct/BioGRID/HPRD) [PMID 15231748]; SMAD9 (BIND/IntAct/BioGRID/HPRD) [PMID 15231748]; SOX2 (IntAct/BioGRID) [PMID 23667531]; SP7 (IntAct/BioGRID) [PMID 35140242]; SPATA1 (IntAct/BioGRID) [PMID 28514442]; STUB1 (BioGRID) [PMID 27283392]; SURF6 (BioGRID) [PMID 33961781]; TADA3 (IntAct/BioGRID/HPRD) [PMID 16169070]; TERF2IP (BioGRID) [PMID 34079125]; TGM1 (BioGRID) [PMID 33961781]; TGM7 (BioGRID) [PMID 33961781]; TLK2 (IntAct) [PMID 33323470]; TP53BP1 (BioGRID) [PMID 29656893]; TRIM67 (BioGRID) [PMID 36215168]; XYLT2 (IntAct/BioGRID) [PMID 27173435].